Organism: Schizosaccharomyces pombe
Source: PomBase single-locus phenotype annotations

Genes whose perturbation gives this phenotype (1):
- mxr2 (peptide-methionine (R)-S-oxide reductase Mxr2): mxr2+ (wild_type, Overexpression, transcript expression level) PMID:24879348

Phenotype: decreased cellular nitric oxide level during cellular response to cadmium ion
A cell phenotype observed in the vegetative growth phase of the life cycle in which the amount of nitric oxide measured in a cell is lower than normal during a cellular response to cadmium.
Identifier: FYPO:0003421
Synonyms: decreased cellular nitric oxide level during cellular response to cadmium; decreased cellular nitric oxide level during cellular response to cadmium during vegetative growth; decreased cellular NO level during cellular response to cadmium; reduced cellular nitric oxide level during cellular response to cadmium
Parent terms: is a decreased cellular nitric oxide level during vegetative growth
